Pathway: 1,25-dihydroxyvitamin D3 biosynthesis
Species: Mus musculus
Database: MouseCyc, ConsensusPathDB

Genes (1):
Cyp27b1
